GO0070402 nadph binding
Homo sapiens, miEAA, miRWalk GO mature

microRNAs (18):
hsa-let-7d-5p hsa-miR-1-3p hsa-miR-1180-3p hsa-miR-124-3p hsa-miR-1296-5p hsa-miR-155-5p hsa-miR-192-5p hsa-miR-193b-3p hsa-miR-215-5p hsa-miR-26b-5p hsa-miR-29c-3p hsa-miR-32-5p hsa-miR-335-5p hsa-miR-34a-5p hsa-miR-504-5p hsa-miR-615-3p hsa-miR-92a-3p hsa-miR-92b-3p
